Organism: Homo sapiens
Source: Orphanet rare diseases and associated genes

Associated genes (1):
- FADD (Fas associated via death domain): disease-causing germline mutation(s), PMID:21109225

Disease: FADD-related immunodeficiency
FADD-related immunodeficiency is a rare genetic immunological disease reported in a single consanguineous Pakistani family with several affected members presenting with severe bacterial and viral infections, recurrent hepatopathy (portal inflammation, fibrosis), and recurrent, stereotypical febrile episodes, sometimes lasting several days, with encephalopathy and difficult-to-control seizures. Variable cardiac malformations were also reported. Although there were autoimmune lymphoproliferative syndrome (ALPS)-like biological features, clinical ALPS was not present. A homozygous missense mutation in the FADD gene (11q13.3) was found in the family and the disease is thought to follow an autosomal recessive pattern of inheritance.
Identifier: ORPHA:306550
Parent terms: is a Inherited cancer-predisposing lymphoproliferative syndrome; is a Immunodeficiency syndrome with autoimmunity
